Organism: Sus scrofa
Source: Gene Ontology annotations
Aspect: molecular function
Evidence codes: IBA biological aspect of ancestor; IEA electronic annotation

Genes annotated directly (1):
- GABRR3: enables, IBA

Genes annotated directly: enables, IEA; IBA (6):
GABRB1, GABRP, GABRQ, GABRR2, GABRB3, GABRR1

Genes annotated directly: enables, IEA (4):
GABRA2, GABRB2, GABRD, GABRG2

Genes annotated directly: contributes to, IBA | enables, IEA (8):
GABRA1, GABRG3, GABRA6, GABRE, GABRA3, GABRA5, GABRG1, GABRA4

GO term: GABA-A receptor activity
Combining with the amino acid gamma-aminobutyric acid (GABA, 4-aminobutyrate) to initiate a change in cell activity. GABA-A receptors function as chloride channels.
Identifier: GO:0004890
Synonyms: ionotropic GABA receptor activity
Parent terms: is a GABA receptor activity
